Organism: Homo sapiens
Source: Harmonizome dataset GeneRIF Biological Term Annotations
Set type: biological term
Association: gene-biological term associations from literature-supported statements describing functions of genes
Measurement: association by literature curation

Genes (42):
AFP, AKR1C1, ATP1B1, BIRC5, BIRC6, BRAF, BRIP1, CCDC88A, CCND1, CNR1, CXCL8, CXCR2, ERCC1, ERCC2, FGFR2, GSTM1, GSTP1, IL6, ITGAV, KRAS, MAP2K4, MAP2K7, MCL1, MIR625, NFE2L2,
NFIB, NFKB1, PKLR, POLB, POU2F1, PRR13, PTEN, PTPN13, SLC22A2, SLC22A4, SLC22A5, SLC31A1, SRC, TNFSF10, TYMS, UGT1A1, XRCC1

Gene list: oxaliplatin
A platinum coordination entity that has formula C6H14N2.C2O4.Pt. (Chemical Entities of Biological Interest Ontology, CHEBI_31941)
